Organism: Homo sapiens
Source: GeneSigDB
Tissue: Head and Neck Cancer
Study organism: Human
Platform: multiple platforms
Source paper: PMID 16912200, Table21

Genes (42):
- ACTN1 (actinin alpha 1)
- ANXA5 (annexin A5)
- ATP2A2 (ATPase sarcoplasmic/endoplasmic reticulum Ca2+ transporting 2)
- ATP5MC3 (ATP synthase membrane subunit c locus 3)
- BASP1 (brain abundant membrane attached signal protein 1)
- CFB (complement factor B)
- COL5A1 (collagen type V alpha 1 chain)
- COX6B2 (cytochrome c oxidase subunit 6B2)
- CSNK1E (casein kinase 1 epsilon)
- CYP1B1 (cytochrome P450 family 1 subfamily B member 1)
- H3-3A (H3.3 histone A)
- HLA-DPB1 (major histocompatibility complex, class II, DP beta 1)
- IDH1 (isocitrate dehydrogenase (NADP(+)) 1)
- IGKC (immunoglobulin kappa constant)
- INHBA (inhibin subunit beta A)
- IVNS1ABP (influenza virus NS1A binding protein)
- KRT14 (keratin 14)
- LGALS1 (galectin 1)
- LOXL2 (lysyl oxidase like 2)
- MACF1 (microtubule actin crosslinking factor 1)
- MMP2 (matrix metallopeptidase 2)
- MTCH1 (mitochondrial carrier 1)
- NUP54 (nucleoporin 54)
- PHF8 (PHD finger protein 8)
- PLEC (plectin)
- PLOD2 (procollagen-lysine,2-oxoglutarate 5-dioxygenase 2)
- PLXNA1 (plexin A1)
- PRSS23 (serine protease 23)
- RBMXL1 (RBMX like 1)
- SFN (stratifin)
- SLC35E2A (solute carrier family 35 member E2A (pseudogene))
- SMOX (spermine oxidase)
- SYK (spleen associated tyrosine kinase)
- TAX1BP3 (Tax1 binding protein 3)
- TCEAL4 (transcription elongation factor A like 4)
- TCF3 (transcription factor 3)
- TGFBI (transforming growth factor beta induced)
- TP53BP1 (tumor protein p53 binding protein 1)
- TSHZ3 (teashirt zinc finger homeobox 3)
- VRK1 (VRK serine/threonine kinase 1)
- WHR1 (winged helix repair factor 1)
- WWP1 (WW domain containing E3 ubiquitin protein ligase 1)

Signature: HeadandNeck_Chung06_42genes
Table 2. Differentially expressed genes with biological function between high- and low-risk patients
